Disease: spermatogenic failure 17
Species: Caenorhabditis elegans
Database: Alliance of Genome Resources disease annotations
Description: A spermatogenic failure that is characterized by autosomal recessive inheritance of oocyte activation failure following intracytoplasmic sperm injection that has material basis in mutation in the PLCZ1 gene on chromosome 12p12.
Identifier: DOID:0070174
Synonyms: male infertility due to oocyte activation failure; PLCZ1-RELATED CONDITION; SPGF17
Parent terms: is a autosomal recessive disease; is a spermatogenic failure
Evidence codes: IEA electronic annotation

Associated genes (1):
- plc-4 (Phosphoinositide phospholipase C): implicated via orthology, IEA based on PLCZ1 (Hsa)
